Gene set: mmu-miR-3099
Species: Mus musculus
Database: Enrichr library TargetScan microRNA 2017
Set type: predicted targets of a microRNA
Resource: http://www.targetscan.org/

Genes (1568):
Sgca, Kif21b, Hdac1, Tmem106b, Ddb2, Stn1, Dctn5, Nat8l, Gpr158, Wwc1, Sh3pxd2b, Dhx33, Wipf3, Hnf1a, Tomm22, Derl3, Sema3e, Gfer, Nipsnap1, Dnali1, Ube2j1, Dnm3, Rag2, Pkia, Tnfaip3,
Hcar2, Iqsec1, Bsnd, Ms4a1, Tspan12, Adam19, Rapgef1, Strn3, Armc2, Smarcd1, Cyp19a1, Spry4, Ddi1, Mob1b, Dlg4, Glce, Impa1, Stk17b, Stk35, Hectd3, Pef1, N4bp3, Slc35c1, Plekho2, Dscam,
Sox10, C1ORF141, Mbnl2, Pip5kl1, Hcn1, Krt76, Nampt, Stk36, Kat6b, Ifngr1, Chmp5, Pcdha1, C1qtnf3, Ap2b1, Epm2a, Uprt, Insyn2a, P2rx5, Arrb1, Esr1, Ptprf, Cln8, Chd7, Caprin1, Slc5a3,
Sh3rf3, Madd, Ccnf, Satb2, Rapgef2, Rfx3, Fgf23, Zbtb47, Fbxl18, Epb41, Irf5, Spart, Bivm, Zfp142, Fech, Pgr, Mink1, Ppl, Pou2f1, Ppargc1b, Rnf224, Dcaf12, Map3k2, Gabra4, Ednrb,
Cdk17, Rpl22, Adcy2, Stx6, Pnma5, Orc6, Dhx40, Vps53, Lrp4, Zfp91, Pkd1, Dtx1, Ermp1, Eya4, Mrps11, Scn2a, Atg9a, Rnf7, Hs3st4, Slc25a13, Aqp4, Sh3rf2, Lman2l, Glcci1, Sort1,
Ankib1, Ptprt, Tnni1, Tsen15, Fundc1, Snrnp70, Nid1, Pcdha9, Hyal3, Zkscan7, Ces4a, Taok1, Arr3, Ccdc6, Pdp2, Gal3st1, Abca3, Slc25a32, Spast, Pcdha7, Lrrc8a, Mus81, Spata2l, S1pr3, Appl1,
Zswim6, Cds1, Tmem35b, Cenpb, Rlim, Etf1, Samd4, C3ORF38, Vash1, Tmem229a, Tktl1, Snx1, Wdtc1, Traf7, Ppt2, SERPINA1, Cd80, Ep300, EIF2S3, Nus1, Plagl1, Dnajb14, Atp7b, Stx1b, Ctsc,
Nbea, Clic5, Slc8a1, Ube2e3, Mid2, Emilin3, Stx17, Zfp3, Btrc, Wipi2, Tnrc6c, Nedd4, Nudt19, Usp31, Lxn, Dnajb1, MT2A, Cd53, Ube4a, Cdipt, Atrn, Atp6v0d1, Kcnj15, Rassf5, Dner,
Slc41a1, Nsd2, Nsd3, Cacna1e, Ube3c, Zhx1, Trmt61a, Atf3, Fmnl1, Smchd1, Ankrd52, Pde6a, Itga2, Gabra1, Cherp, Nfasc, Wdr72, Gtf2i, Ggt5, Zfp445, Nrgn, Tppp, Pcp4l1, Arid3b, Naga,
Cdc50a, Plekha7, Sap30l, Lamb2, Polr1a, Mob3c, Txlna, Ndufaf6, Ntrk3, Slc46a1, Aco2, Zbtb41, Zbtb38, Mettl8, Fzd2, Agps, Galnt10, Ppp1r18, Zfp407, Slc6a1, Arhgef18, Cldn12, Gprin1, Fzd7, Lysmd1,
Tcaf1, Reep3, Braf, Lmln, Chst3, Baz2a, Mllt3, POM121C, Rapgef3, Fam107a, C17ORF102, Bltp3a, Pacsin1, Rev1, Nudt16, Pard3b, Astn1, Ccr9, Pigh, Ctsb, Larp1b, Itch, Rbm25, Cd44, Zeb1,
Neo1, ZNF449, Plag1, Mapk1, Asxl1, Mef2a, Iqce, Kncn, Itpr2, Ophn1, Alg12, Pnn, Xpnpep3, Hsbp1, Mfap3, Pcdhb12, Kcnj3, Boll, Pam16, Itgad, Ano9, Zfp507, Asic1, Gsk3b, Prnd,
Snn, Sdc3, Sh3bgrl2, Pdzd2, Tram2, Tbc1d20, Tnfsf4, Bcl2l11, Sh3glb1, Lrrtm2, Ier3ip1, Magix, Mtcl3, Fmn2, Samd8, Rnf111, Peg3, Dnajc18, Dzip1l, Chac1, Adat1, Rapgefl1, Dedd2, Ktn1, Tor1aip2,
Crem, Usp47, Arl6ip6, Cert1, Baiap2, Kcng3, Lurap1, Txn2, Dmrta2, Zswim5, Prr7, Zfp800, Uap1l1, Slc1a3, Gfm2, Nudt12, Slc44a2, Ing4, Ppcdc, Ap3s2, Fibin, Zkscan3, Nceh1, Elmod1, Tia1,
Fgg, Emd, Col18a1, Arhgap42, C17ORF78, Mfap4, Prdm12, Tm2d2, Clec3a, Zc3h6, P3h3, Vwa3b, Cacna2d2, Tada1, Tbc1d12, Snx9, Dut, Plekhg7-ps1, Tecpr2, Ralgapb, Lifr, Pds5a, Mcfd2, Ssr3, Kdm7a,
Wnk4, Psmd7, Fam120c, Nadk, Bhlhe41, Eif4ebp2, Smad5, Tsc1, Klf13, Ube2w, St3gal1, Ppm1f, Tex261, Baz1b, Clstn3, Pi4ka, Synpo, Thsd7a, Sh3pxd2a, Slc39a10, Kcnc1, Tmem179, Lrp8, Xpr1, Senp5,
Pa2g4, Mon1b, Ubash3a, Spata2, Grk2, Simc1, Bbc3, Rad51d, Chtop, Kcnc2, Dlg1, Elf4, Tef, Ehd3, Dvl1, Gprasp3, Slc30a7, Usp35, Cbfa2t2, Slc8b1, Mtpn, Zfp704, Endod1, Ccp110, Lmna,
Sstr2, ZNF236, Smarce1, Gabpa, Pdlim5, Slc6a17, Sf3a3, Memo1, Dbp, Runx3, Nfib, Slc5a12, Notch2, Zdhhc21, Lcor, Sntb1, Bclaf3, Smc6, Lpp, Mcts1, Scn4b, Sfxn5, Nabp1, Nr4a3, Btn1a1,
Gsdmd, Sox6, Ccn4, Mblac2, Kcnk15, Ercc4, Dsel, Vps37d, Dok2, Camk2n1, Itprid1, Rpusd1, Aida, Sntb2, Snx19, Slc39a7, Dpp8, Adcy7, Atg9b, Sdr42e1, Dennd5b, Map3k1, Krt71, Adgrg6, Mapk8ip3,
Syk, Syt11, Rb1cc1, KIAA2026, Hif3a, Mtch2, Cyb5d2, Otud4, Fbxo28, Clic6, Zc3h3, Wnk1, Wdr20, Erbb4, Arhgef3, Bcl2l2, Lztr1, Pacs2, Ranbp2, Nup62cl, Pcca, Rcan1, Slc4a11, ZNF362, Fam162a,
Macc1, Dach1, Bcl2l1, Mtmr3, Amfr, Gdf11, Arid5b, Adam22, Usp45, Usp15, Grb10, Lox, Asb1, Ralgapa2, Cpn2, Crtc3, Mllt6, Pde4dip, Cftr, Ipo7, Vangl1, Tango6, Nisch, Cxcr5, Hipk2,
Slc35a1, Gpr39, Shroom4, Rtl6, Sprn, Chrna2, Prkaca, Caskin2, Mmp17, Gosr2, ZNF417, Lpgat1, HCAR3, Slc17a7, Smad7, Mef2d, Ddn, Lsamp, Nfam1, Kbtbd13, Enho, Scn3a, Rab11fip2, Znrf3, Clec16a,
Olfml3, Kctd11, Ldb3, Setd6, C2ORF68, Eppin, Cisd2, Ddx5, Cmtm4, Ly9, Palld, Actc1, Cdkl2, Tcea1, Zfp654, Thap1, Zfp74, H2az2, Tspan14, Phf13, Tmem192, Eif4e3, Vax1, Gnal, Nipa1,
Lrrc8c, Mfap1a, Dido1, Fbxw5, Chmp7, Fnbp1l, Capza1, Rgs22, Sos1, Senp1, Susd6, Mmd2, KIAA0408, Slc25a42, Gpr20, Actg1, Syndig1l, Mapda, Ncaph2, Eny2, Tada2b, Ppp1r12b, Rapgef5, Slc7a11, Edn1,
Akap13, Vps26b, Htra1, Fchsd2, Fli1, Rps6ka6, Csrnp3, Cd93, Khdc4, Plau, Golga3, Ankrd33b, Kpna6, Hc, Xkr4, Zfp609, Ppt1, Slc7a14, Ctdspl2, Cdc42ep3, C1ORF115, Rreb1, Serpinb9, Atp11c, Hsf2bp,
Scamp1, Fam221b, Tprg1l, Dcun1d5, Iqgap1, KRTAP10-6, Mad1l1, Plcb4, Etv6, Thap2, Best1, Suv39h1, Serinc5, Atp1b4, Nmnat2, Slc22a3, Slc25a15, Xk, Zfp46, Cd81, Tstd2, Gpr155, Mfng, Kdg4, Scrt1,
Rgs4, Stx7, Polr3h, Eef2kmt, Stam2, Ndufv1, Mecp2, Penk, C15ORF38-AP3S2, Champ1, Uba2, Pdk3, Pak2, Tmem121b, Uqcrq, Zxdc, Cplx3, Ralgds, Kcnq3, Setd7, Nhsl1, Aph1b, Kansl1l, Hoxc5, Mycn,
Gmnc, C16ORF46, Hk2, Cip2a, Aldh1a2, Zfand3, Dynap, Ppp4r1, Terb2, B3gnt2, Ctif, ZNF286B, Mapkbp1, Chd5, Cnksr2, Cenpq, Ccr2, Pom121, Ndel1, Fmod, Smyd4, Nhlh1, Nrip1, Atat1, Abcc5,
Zbtb18, Inpp5a, Bcdin3d, Mkln1, Arhgef26, Cckbr, Prkaa2, Pum2, Tbx18, Smg1, Slc7a1, Mipol1, Adamts5, Chsy1, Bahd1, Rbm15b, Nav2, Prune2, Rad18, Slc16a2, Dnmt3a, Depdc7, Setdb2, Neurl1a, Usp30,
Ipo13, Gemin8, S100pbp, Nebl, Gpr55, Col4a4, Atp2b2, Ap1m1, Spdya, Map3k3, Steap4, Tcf12, C1ORF21, Rab43, Vipr2, Sfrp1, Slc22a7, Sema6d, Tlx2, Mcph1, Clstn2, Naxd, Kcnj11, Prps1, Slco3a1,
Plekhg4, Rnf20, Nlrc5, Sptbn1, Pakap, Hpcal1, Pafah1b2, Pfkfb2, Mab21l1, Olfml2a, Atp6v1g1, Pabpn1l, Mat1a, Gnao1, Ccnb1, Tmem240, Trim26, Zdhhc2, Dlg3, Jade1, Tab3, Atg12, Yipf4, Spred2, Lmo7,
CXORF40A, Alg10, Hmgxb3, Morn4, Inka2, Rec8, Timm8b, Lrig2, Tns1, Parp11, Ppp3r2, EIF3CL, Gdpd4, Ptbp1, Bcl2, Frem2, Ammecr1, Ncoa4, Pros1, Jmjd4, Wdhd1, Fkbp5, Dusp7, Tob2, Slc7a5,
Slit1, Pitx1, Alg9, Wbp4, Cep85, Pcdha2, Nkd1, Msmo1, Gys1, Prdm4, Msl1, Tmem242, Loxl4, Tmem18, Gper1, Wdr26, Taf9b, Fut9, Csf1r, Agfg2, Rps6ka5, PYDC1, Nubp2, Kif17, Alpk3,
Disc1, Mcu, Tkfc, Dock2, Septin3, Slc35b4, Rpl37a, Clcn5, Chrdl1, Yes1, Slc9a1, Kif11, Usp24, Csf1, Fbxo32, Kcnab1, Rtl8a, Pde4d, Hspa9, Crebzf, Lypd1, Arhgef16, Mmaa, Egln1, Ajuba,
Dars2, N4bp1, Desi1, Frem1, Cdk10, Trim29, Gp5, Susd2, Sparc, Polr1f, KIAA1522, Eif3c, Grin3a, Map2k7, Actn2, Wdr83os, Kctd15, Entrep1, Tmem203, Zbtb40, Zfp280d, Kprp, Ubr7, Rnf183, Ark2c,
Pcgf3, Sub1, Irx2, Klhdc10, Rab11a, Slc43a3, B4galt6, Tpi1, Asb4, Or9q1, Eloc, Zfp512b, Parp8, Ptp4a2, Kcnma1, Slc35f6, Matn2, Itprip, Zswim7, Brwd3, Dpysl5, C7ORF73, Psme4, Slc24a2, Enpp4,
Stard13, Hdac5, Slc25a27, Mtss1, Cxcr1, Mapk14, Lamp2, Cramp1, Tfap4, Vezt, Slc2a13, Atp10b, Fkbp1b, Clybl, Rtf2, Onecut2, Emid1, Chchd7, Gse1, Elfn2, Ripk1, Jam3, Sdc4, Ccnjl, Acsl1,
Ubxn7, Tktl2, Hadha, Wdr91, Nkpd1, Arg1, Zfp652, Cpsf7, Tmem33, Cnih1, Dolpp1, Tmprss13, Pdk1, Synpo2, Adarb2, Fbxl7, Hpse2, Slc26a2, Ifnlr1, Gins3, Igf2bp3, Ctso, Ado, Traf5, Aff2,
Capn6, Iqgap3, Tmed6, Jade2, Ppp4r3b, Zbtb4, Gk5, ZNF587, Sptssa, Golph3l, Twf2, Ikzf1, Cdca5, Sbno1, Bcl9l, Xpo4, Psme3, Pkd1l2, Thsd4, Cbx6, Map3k21, Rimkla, Rnf40, Kctd12, Itgb8,
Cemip, Prpf4b, Ppp2r1b, Asrgl1, Nap1l1, Cdc23, Cggbp1, Bspry, Fgf5, Wdr73, Chrna5, KRTAP4-4, Pank2, PRR34, Pcdha3, Rasgrp1, Med9, Psmd5, Cnih2, Nup98, Tpk1, Pcdha10, Col11a2, Pdgfd, Cnn3,
Basp1, Gcgr, Utp3, Mark1, Kirrel3, Prkcg, Necab1, Pax7, Agrn, Limd1, Mccc2, ZNF286A, Ccny, Nos1ap, Abca1, Vamp7, ZNF444, Lin7c, Asap2, Pdgfra, Fbrs, Dcx, Fam13b, Fam216b, Setd2,
Adgrf2, Mycl, Ogfod1, Nudt4, Cyld, Kdm6a, Dennd10, Syt15, Dok6, Plek, Pi4k2a, Abca8b, Cd180, Cyria, Dhx15, Selenok, Xiap, Hlcs, Ramp3, Arcn1, Rnf170, Mpv17l, Kirrel2, Zfp775, Paxip1,
Canx, Rtn4ip1, Pbxip1, Ctnnb1, Commd6, Limd2, Fkbp15, Sik2, ZNF585A, Gpd1, Tmem150a, Drosha, Wwc2, Il10ra, Gpr37l1, Bccip, Hook3, Mettl16, Chst15, Klk4, Ank3, Anxa1, Cadps, Slc6a8, Rgl1,
Btk, Masp1, Rps6ka2, Sptlc2, Ezr, Cd19, Jmy, Tmem127, Sephs1, Fgfr3, Ccdc82, Dcp2, Adamts13, Tcf7l1, Mapk4, Itpk1, Map3k15, Ncs1, Trim47, Fam241a, Nhlrc3, Yrdc, Rmdn2, Taf7, Creb5,
Mib1, ZNF154, Tnmd, Fbxl12, Gpd2, Angpt2, Ndc1, Tgfbr3, Ppm1b, Kcne5, Tmed10, Tspyl5, Foxi1, Cbx7, Pcdha11, Wee1, Tmem87b, Fbxl16, Dclk1, Stx12, Ntrk2, Prima1, Cds2, Adnp2, Htra2,
Htr5a, Rab8b, Bdh1, Pcdhac2, Smc1a, Aldh5a1, Psd, Rtp4, Cldn11, Plcxd3, ZNF853, Dcp1a, Acvrl1, C1qtnf6, Mrpl43, C10ORF111, Atp8a1, Ptpro, Vax2, Carns1, Efcc1, Mthfr, Zc3h12b, Nemp2, Nlrx1,
Hunk, Trappc10, Pikfyve, CORO7-PAM16, Mapre1, Mier1, Marchf3, Foxred1, Uvrag, Wnt5b, Arpc4, Sez6l, Mcat, Ttll6, Arhgap44, Cc2d1b, Igdcc3, Klhl42, Dbx2, Hemk1, Vipr1, Hecw1, AW554918, Npas4, Pcdha4,
Pcdha6, Utp15, Oxsr1, Btbd2, Socs4, Mcl1, Jakmip3, Nr1h2, Ubqln4, Csnk1g1, Rtl8b, Creg2, Pnp, Lce6a, Rasal2, Skp1, Gas7, Rundc3a, Nek1, Lima1, Phc3, Eml4, Peak1, Nrg1, Ercc6l,
Nanos1, Gnpda1, Nfia, C9ORF163, Jdp2, Zfp182, Setbp1, Pcdhb7, Atrnl1, Ap3b2, Adamts16, Mfsd6, Api5, Mtch1, Syp, Srgap2, Alg6, Lurap1l, Ube3a, Ahrr, Armc8, Megf9, Hadh, Arhgap6, Nwd2,
Zc3h4, Mtmr9, Ccnq, Sprr2g, Mbd1, Slitrk5, Zbtb44, Bag5, Lrrfip2, Dusp8, Zmym2, Pla2g7, Lmnb2, Efna5, Akt2, KIAA1324, Wdr33, Tbc1d2b, Slc47a2, Ttc38, Map1b, Ehhadh, Capn1, Emc8, Muc20,
Siah3, Kif3b, Sox1, Zfp618, Phf24, Map3k14, KIAA0355, Stxbp5, Lyn, Ccdc126, Cpox, Mxi1, Rhof, Igdcc4, Tspan33, Eif2s1, Ramp1, Gpd1l, Mcm9, Wac, Kif2c, Gna12, Ccdc86, Lrrc38, Gpr107,
Nexmif, Rab3b, Ubr5, Cmtm8, Arfip2, ISY1-RAB43, Purb, Styx, Fxr1, Tmem184a, Plekhm1, Mapt, Rims4, Krtap10-10, Syngr1, Dhfr, Zmpste24, Ikbke, Gata2, Mtarc1, SERPINB4, Ndst3, Smim12, Asb15, Ccbe1,
Smc5, Tep1, Usp27x, Stum, Klhl24, Fbxl3, Phf19, Mef2c, Ntsr1, Slc6a9, Kcnj12, Mul1, Scube3, ZNF395, Slc22a15, Jmjd6, Mkrn1, Chml, Vav2, Ppargc1a, Bap1, Npepps, Best3, Ppp6r3, ZNF862,
Atg13, C1ORF56, Ghr, Atp8b4, Brpf1, Lrrc58, Pkm, Kcnip2, G6pdx, Alg13, Fstl5, Cidec, Themis, Shprh, Pnma2, Arhgap9, C20ORF194, Pomc, Chd8, APCDD1L, Hspa13, Vangl2, Syt2, Ubqln2, Lrsam1,
Acaca, Tfdp2, Cripto, Ptp4a1, Tomm70a, Pag1, Crtc1, Lpin1, Bckdk, Wfikkn2, Med12l, Galnt15, Mbnl3, Atf7, Trim25, Creld1, Calm3, Ahnak, Arl10, Eml1, Cfap263, Tmem167, Tab1, Pcdhac1, Plekhh2,
Arl14ep, Wipf2, Xpo1, Cfap97, Cd2ap, Zfhx2, Nrcam, Qki, Agpat1, Fam131b, Lcmt2, Gmfb, Mfhas1, Nme9, Dab2, Arhgef2, Celf1, Selenot, Lratd2, Snx27, Smim14, Slc11a1, Itgal, Aifm2, Srgap1,
Abl2, L1cam, Rnf149, Mat2a, Slc6a3, Pou3f1, Sema3d, Pdlim4, Slc12a7, Sorl1, Wscd2, Pcdha12, Utp25, Zyg11b, Pdia6, Isca2, Galnt16, Ptgdr, Skap2, Trp53inp1, Meis1, Sarm1, Tsr2, Cnot4, Sctr,
Fosl1, Dmtf1, Pced1a, Pcdha5, Efnb3, Rbbp9, Ptpn9, Gnptab, Lad1, Atp1b2, Cd59a, Disp2, Rexo1, Slc2a3, Uty, Tnfaip1, Gpr156, Creb1, Erc1, Enthd1, Arhgef7, Rtkn2, Rbm18, Ralgps1, Fosl2,
Ptar1, Snf8, Plcb3, Chst11, Nsmf, Adcy6, Stk10, B3gnt7, Rbbp4, Nav1, Nr2c2, Odf2l, Mapk12, Lmx1b, Hpcal4, Ppp1r1a, Bnc2, Klhl30, Tpm3, Strada, Pcdha8, Kdm2a, Cdkn2d, Ubn2, Slc27a4,
Mms22l, Sv2a, Ss18l1, Gpam, Nfx1, Bmpr1b, Ptpa, Slc1a2, Brd7, Amer1, Adamts18, Rasa3, Camk2a, Ca12, Fam76a, Cspp1, Ptpdc1, Alpk2, Prdm15, Psma1, Mob3b, Vwa3a, Gdap2, Enah, Akr1e1,
Elavl1, Pdcd4, C15ORF41, Chd2, Akain1, Kcmf1, Cfap161, Ltbp2, Stradb, Map3k13, Foxn3, Nptxr, Snph, Rrh, Ank2, Igfbp5, C1ORF198, Afap1, Pea15a, Ttyh3, Rictor, Rnf41, Agpat5, Rflnb, Ivd,
Elf5, Slc38a1, Ddx6, Daam2, Ntn1, Unc45b, KIAA1217, Stip1, Rab3gap2, Plxna3, Cry2, Bicd2, Lrit3, Cul3, Map1lc3b, Kcnj2, Ms4a8a, Enam, Bbx, Islr2, Stx2, Matcap1, Traf6, Il6st, Hmga1,
Chl1, Ass1, Mpzl1, Stmn3, Dok7, Idh3a, Prkca, Clmp, Aqp1, Rps19bp1, Caln1, Fam120aos, Git1, Igf1r, Casz1, Itpripl2, ZNF275, Robo1
